C-terminal protein amino acid modification
Homo sapiens, Harmonizome dataset GO Biological Process Annotations 2025

The alteration of the C-terminal amino acid residue in a protein. (Gene Ontology, GO_0018410)

Link: http://amigo.geneontology.org/amigo/term/GO:0018410
Set type: biological process
Association: gene-biological process associations from curated gene annotations
Measurement: association by literature curation

Genes (8):
ICMT, AGBL1, AGTPBP1, FOLH1, AGBL5, ATG16L1, LCMT1, AGBL4
